Gene list: cortactin
Species: Homo sapiens
Database: Harmonizome dataset GeneRIF Biological Term Annotations
Set type: biological term
Association: gene-biological term associations from literature-supported statements describing functions of genes
Measurement: association by literature curation

Genes (72):
TIAM1 GIT1 ACTN1 CD44 PTPN1 MMP14 KCNA2 MAPK1 RAC1 CDH1 HAX1 MMP9 SRC CTNND1 ARHGAP8 PAK2 MYLK SH3PXD2A PRKD1 ABL1 PLD1 PLD2 SH3PXD2B ACTR2 FSCN1
EGFR PTK2 EGF MAPK3 CBLL1 CTTN MET ACTR3 CD2AP RHOA ACTA1 BIRC5 PAK1 ABCB1 SMURF1 IQGAP1 SYK ABCB11 TJP1 TNK2 CXCL12 WASF2 SNAI1 F3 HDAC6
ERBB2 ABCB4 FSCN2 HGF FER TRIO FBXL5 SIRT1 NOX1 ENPP2 FGFR2 EZR HDAC8 NCF1 SVIL ICAM1 NCF1C RCC2 PFN1 DNM2 KCNH1 WASL
